microRNA set: ACTRT2
Species: Homo sapiens
Database: miEAA, miRTarBase mature

microRNAs (1):
- hsa-miR-335-5p
